Organism: Drosophila melanogaster
Source: FlyEnrichr library KEGG 2019
Set type: genes taking part in a curated pathway

Genes (65):
- Acn (Acinus)
- Bin1 (Bicoid interacting protein 1)
- btz (barentsz)
- cbc (crowded by cid)
- Cbp20 (cap binding protein 20)
- CG34334 (uncharacterized protein)
- CG3515 (uncharacterized protein)
- CG7483 (uncharacterized protein)
- CG7907 (uncharacterized protein)
- Clp (Clipper)
- Cpsf100 (Cleavage and polyadenylation specificity factor 100)
- Cpsf160 (Cleavage and polyadenylation specificity factor 160)
- Cpsf5 (Cleavage and polyadenylation specific factor 5)
- Cpsf6 (Cleavage and polyadenylation specific factor 6)
- Cpsf73 (Cleavage and polyadenylation specificity factor 73)
- CstF50 (Cleavage stimulation factor 50 kD subunit)
- CstF64 (Cleavage stimulation factor 64 kD subunit)
- eRF1 (eukaryotic translation release factor 1)
- eRF3 (eukaryotic translation release factor 3)
- Fip1 (Factor interacting with poly(A) polymerase 1)
- flw (flapwing)
- Hel25E (Helicase at 25E)
- Hrb27C (Heterogeneous nuclear ribonucleoprotein at 27C)
- hrg (hiiragi)
- mago (mago nashi)
- msi (musashi)
- mts (microtubule star)
- nonC (no-on-and-no-off transient C)
- Nxf3 (Nuclear export factor 3)
- nxf4 (nuclear export factor 4)
- Nxt1 (NTF2-related export protein 1)
- pAbp (poly(A) binding protein)
- Pabp2 (Pabp2)
- Pcf11 (Pcf11 cleavage and polyadenylation factor subunit)
- pelo (pelota)
- Pnn (Pinin)
- Pp1-13C (Protein phosphatase 1 at 13C)
- Pp1-87B (Protein phosphatase 1 at 87B)
- Pp1-Y1 (Protein phosphatase 1, Y-linked 1)
- Pp1alpha-96A (Protein phosphatase 1alpha at 96A)
- Pp2A-29B (Protein phosphatase 2A at 29B)
- PpD5 (Protein phosphatase D5)
- PpD6 (Protein phosphatase D6)
- Pym (Partner of Y14 and Mago)
- Rb97D (Ribonuclear protein at 97D)
- Rbp4 (RNA-binding protein 4)
- Rbp6 (RNA-binding protein 6)
- Ref1 (RNA and export factor binding protein 1)
- Ref2 (RNA and export factor binding protein 2)
- RnpS1 (RNA-binding protein S1)
- sbr (small bristles)
- Smg5 (Smg5 nonsense mediated mRNA decay factor)
- Smg6 (Smg6)
- Srrm1 (Serine-arginine repetitive matrix 1)
- Ssu72 (Ssu72 CTD phosphatase)
- su(f) (suppressor of forked)
- Sym (Symplekin)
- tws (twins)
- Upf1 (Upf1 RNA helicase)
- Upf2 (Upf2)
- Upf3 (Upf3)
- wdb (widerborst)
- Wdr33 (WD repeat domain 33)
- Wdr82 (WD repeat domain 82)
- wrd (well-rounded)

Set: mRNA surveillance pathway
